Myotonia of the lower limb
Homo sapiens, Human Phenotype Ontology gene annotations

Slowed relaxation of muscles in the leg.

Identifier: HP:0012902
Parent terms: is a Myotonia

Genes with this phenotype in their diseases (1):
- SCN4A (sodium voltage-gated channel alpha subunit 4): Myotonia fluctuans (ORPHA:99734, frequent)
